# resistance to chemicals: decreased (cantharidic acid)

Organism: Saccharomyces cerevisiae S288C
Source: Saccharomyces Genome Database phenotype annotations

Genes whose perturbation gives this phenotype (3):
- WSC3 (Wsc3p): null, large-scale survey PMID:10407277
- MTQ1 (S-adenosylmethionine-dependent methyltransferase): null, large-scale survey PMID:10407277
- BRE1 (E3 ubiquitin-protein ligase BRE1): null, large-scale survey PMID:10407277

Parent terms: is a resistance to chemicals: decreased
